Organism: Homo sapiens
Source: Enrichr library BioPlex 2017
Set type: proteins that physically interact with the named protein or belong to its complex
Resource: http://bioplex.hms.harvard.edu/

Genes (13):
- IL31RA (interleukin 31 receptor A)
- SURF1 (SURF1 cytochrome c oxidase assembly factor)
- DHRS4 (dehydrogenase/reductase 4)
- NDUFA13 (NADH:ubiquinone oxidoreductase subunit A13)
- ECSIT (ECSIT signaling integrator)
- VNN2 (vanin 2)
- NPPA (natriuretic peptide A)
- HMGCL (3-hydroxy-3-methylglutaryl-CoA lyase)
- SINHCAF (SIN3-HDAC complex associated factor)
- PDE4DIP (phosphodiesterase 4D interacting protein)
- CLASRP (CLK4 associating serine/arginine rich protein)
- APC (APC regulator of Wnt signaling pathway)
- HIBCH (3-hydroxyisobutyryl-CoA hydrolase)

Gene list: ACADVL
